geranylgeranyl diphosphate synthase activity
Candida dubliniensis CD36, Gene Ontology annotations

Catalysis of the reaction: (2E,6E)-farnesyl diphosphate + isopentenyl diphosphate = (2E,6E,10E)-geranylgeranyl diphosphate + diphosphate.

Identifier: GO:0004311
Synonyms: farnesyltranstransferase activity; geranylgeranyl pyrophosphate synthase activity; geranylgeranyl pyrophosphate synthetase activity; geranylgeranyl-diphosphate synthase activity; geranylgeranyl-PP synthetase activity
Parent terms: is a prenyl diphosphate synthase activity
Aspect: molecular function
Evidence codes: IEA electronic annotation

Genes annotated directly (2):
- ERG20 (bifunctional (2E,6E)-farnesyl diphosphate synthase/dimethylallyltranstransferase): contributes to, IEA
- ERG9 (bifunctional farnesyl-diphosphate farnesyltransferase/squalene synthase): enables, IEA
